renal tuberculosis
Mus musculus, Alliance of Genome Resources disease annotations

An urogenital tuberculosis that results in formation of granulomas located in kidney.

Identifier: DOID:9733
Synonyms: Renal Tuberculoses; tuberculosis of kidney
Parent terms: is a urogenital tuberculosis; is a kidney disease
Evidence codes: IEA electronic annotation

Associated genes (1):
- Il4ra (interleukin 4 receptor, alpha): implicated via orthology, IEA based on IL4R (Hsa)
